Disease: acatalasia
Species: Xenopus tropicalis
Database: Alliance of Genome Resources disease annotations
Description: A peroxisomal disease characterized by loss of catalase activity in erythrocytes that has material basis in homozygous mutation in the CAT gene on chromosome 11p13.
Identifier: DOID:2582
Synonyms: acatalasemia; Acatalasemia Japanese Type; Acatalasemia Swiss Type; Catalase Deficiencies; Catalase Deficiency; CAT-RELATED CONDITION
Parent terms: is a peroxisomal disease
Evidence codes: IEA electronic annotation

Associated genes (3):
- cat (catalase, gene 1): implicated via orthology, IEA based on CAT (Hsa), Cat (Mmu)
- cat.2 (catalase, gene 2): implicated via orthology, IEA based on CAT (Hsa), Cat (Mmu)
- cat.3 (catalase, gene 3): implicated via orthology, IEA based on CAT (Hsa)
